Gene list: MP:0009687 empty decidua capsularis
Species: Mus musculus
Database: Enrichr library MGI Mammalian Phenotype 2017
Set type: genes associated with a phenotype

Genes (12):
Btf3 Cdh1 Cops2 Cxxc1 Fgf4 Gpx4 Hspa5 Mdm2 Mga Prmt1 Rint1 Upf1
